# dilated cardiomyopathy 2B

Organism: Danio rerio
Source: Alliance of Genome Resources disease annotations
Evidence codes: IEA electronic annotation

A dilated cardiomyopathy that has material basis in mutation in the GATAD1 gene on chromosome 7q21.

Associated genes (1):
- gatad1 (GATA zinc finger domain containing 1): implicated via orthology, IEA based on GATAD1 (Hsa)

Identifier: DOID:0110441
Synonyms: CMD2B
Parent terms: is a autosomal recessive disease; is a dilated cardiomyopathy
